Gene list: phagolysosome assembly (GO:0001845)
Species: Caenorhabditis elegans
Database: WormEnrichr library Coexpression Predicted GO Biological Process 2018
Set type: genes predicted for the term from their co-expression with genes already linked to it

Genes (171):
plpp-1.1 tbc-20 pal-1 Y54G11A.9 unc-94 sqst-1 lin-23 wip-1 epg-9 snap-29 rnf-121 vhl-1 ags-3 cdc-14 cki-2 C04B4.2 fem-2 bath-43 nfyb-1 sgt-1 unc-50 lin-45 ltah-1.1 lpin-1 rab-11.1
paqr-1 mdt-10 snpn-1 C33A11.2 sar-1 pos-1 snb-1 vps-37 Y82E9BR.14 ark-1 pptr-1 obr-3 nhr-49 unc-61 atg-5 pfn-1 rnp-1 hrdl-1 lig-4 dsh-1 cap-1 psd-1 pptr-2 acl-14 arx-6
ksr-1 sup-17 unc-108 num-1 ran-5 csk-1 icd-1 fath-1 spn-4 tiar-1 prx-14 cit-1.1 ikke-1 C18B12.4 nyn-2 sam-4 hlh-30 ehs-1 hxk-1 mlc-5 dyn-1 rab-6.1 scrm-1 ric-7 let-60
rho-1 trpp-1 unc-84 sao-1 isp-1 ppm-2 mex-5 sel-11 lat-1 rml-1 ubc-13 mop-25.2 tram-1 sel-5 clp-4 csnk-1 casc-3 daf-16 pas-6 pkc-1 rsks-1 unc-101 zer-1 mig-2 sax-1
gsp-1 slfl-5 spk-1 drap-1 ubc-20 zipt-11 atf-7 arl-8 oga-1 cdc-42 let-70 pie-1 lip-1 par-5 unc-57 emc-6 rab-6.2 rab-8 apb-1 clic-1 tli-1 atg-13 ubc-8 plin-1 cmd-1
F25G6.8 hpl-1 F18H3.4 mbk-2 cyld-1 kin-19 rnf-5 lgg-2 bath-44 rab-5 atg-18 ncl-1 snx-6 jmjd-2 mvk-1 siah-1 rab-35 arx-3 pigu-1 let-607 sek-1 fcho-1 atg-3 cks-1 zfp-1
arx-2 mpk-1 ippk-1 cni-1 ulp-4 plst-1 zyg-11 rap-2 Y57G11C.33 cdc-48.1 oma-2 rsp-4 daf-1 egl-27 ipla-2 pup-2 C18B2.4 ctns-1 pyk-1 let-526 ekl-4
